Phenotype: muscle cell of abdominal 1 lateral longitudinal muscle 1
Species: Drosophila melanogaster
Database: FlyBase phenotype annotations (phenotypic class, or the anatomical structure affected)
Description: Any muscle cell (FBbt:00005074) that is part of some abdominal 1 lateral longitudinal muscle 1 (FBbt:00058471).
Identifier: FBbt:00000649
Synonyms: A1 LL1 cell
Parent terms: is a muscle cell of A1-7 lateral longitudinal muscle 1; is a abdominal 1 longitudinal muscle cell; part of abdominal 1 lateral longitudinal muscle 1

Genes whose perturbation gives this phenotype (2):
- insc (inscuteable): insc<3> PMID:9347916
- numb (numb): numb<1> PMID:9428422
